Temporal_lobe (part 3 of 3)
Homo sapiens, Enrichr library Jensen TISSUES

Set type: genes or proteins expressed in a tissue or cell type
Resource: http://tissues.jensenlab.org/

Genes, continued:
PTPRB, PTPRD, PTPRE, PTPRF, PTPRG, PTPRJ, PTPRK, PTPRM, PTPRN, PTPRN2, PTPRO, PTPRR, PTPRS, PTPRT, PTPRU, PTPRZ1, PTRH1, PTS, PTTG1IP, PUF60, PUM1, PUM2, PURA, PURB, PUSL1,
PVALB, PVR, PWP1, PWP2, PWWP2A, PXDN, PXK, PXMP2, PXN, PXYLP1, PYCR1, PYCR3, PYGB, PYGM, PYURF, Q8NAT4, Q9H388, Q9H3C3, QARS, QDPR, QKI, QPCTL, QPRT, QRSL1, QSER1,
QSOX1, QSOX2, QTMAN, QTRT1, R3HCC1, R3HDM1, R3HDM4, RAB10, RAB11A, RAB11B, RAB11FIP2, RAB11FIP5, RAB14, RAB15, RAB18, RAB1A, RAB1B, RAB21, RAB23, RAB26, RAB27B, RAB29, RAB2A, RAB2B, RAB30,
RAB31, RAB33A, RAB33B, RAB34, RAB35, RAB36, RAB39B, RAB3A, RAB3B, RAB3D, RAB3GAP1, RAB3GAP2, RAB3IP, RAB40B, RAB40C, RAB4A, RAB4BP, RAB5A, RAB5B, RAB5C, RAB6A, RAB6B, RAB6C, RAB7A, RAB8A,
RAB9B, RABAC1, RABEP1, RABEP2, RABEPK, RABGAP1, RABGAP1L, RABGGTA, RABGGTB, RABL2A, RABL3, RAC1, RACK1, RAD1, RAD17, RAD21, RAD23A, RAD23B, RAD50, RAD51C, RAD54L2, RAE1, RAF1, RAI1, RALA,
RALB, RALBP1, RALGAPA1, RALGDS, RALGPS1, RALY, RALYL, RAMP1, RAMP2, RAN, RANBP1, RANBP10, RANBP2, RANBP3, RANBP3L, RANBP6, RANBP9, RANGAP1, RANGRF, RAP1A, RAP1B, RAP1GAP2, RAP1GDS1, RAP2A, RAP2B,
RAPGEF2, RAPGEF3, RAPGEFL1, RAPH1, RARRES2, RARS1, RASA1, RASA3, RASA4, RASAL1, RASAL2, RASD1, RASD2, RASGEF1A, RASGEF1B, RASGEF1C, RASGRF1, RASGRF2, RASGRP1, RASGRP2, RASGRP3, RASL10B, RASSF1, RASSF2, RASSF3,
RASSF4, RASSF5, RASSF8, RAVER2, RAX, RB1, RB1CC1, RBAK, RBBP4, RBBP5, RBBP6, RBBP7, RBBP9, RBCK1, RBFA, RBFOX2, RBL2, RBM10, RBM12B, RBM12B-AS1, RBM14, RBM15B, RBM17, RBM18, RBM23,
RBM26, RBM27, RBM28, RBM3, RBM39, RBM42, RBM48, RBM4B, RBM5, RBM6, RBM7, RBM8A, RBMS2, RBMX, RBP4, RBP7, RBPJ, RBSN, RC3H1, RCAN2, RCAN3, RCBTB1, RCC1, RCC2, RCN1,
RCN2, RCOR2, RCOR3, RDH11, RDH13, RDX, REC8, REEP1, REEP2, REEP6, RELA, RELCH, RELL1, RELL2, RELT, REM2, REPIN1, REPS1, REPS2, RER1, RERE, RETREG1, RETREG2, RETREG3, RETSAT,
REV3L, REX1BD, REXO1, REXO4, RFC1, RFC2, RFC5, RFFL, RFK, RFNG, RFPL1, RFPL2, RFPL3, RFT1, RFTN2, RFX1, RFX4, RFX5, RFX7, RFXANK, RGCC, RGL1, RGMA, RGMB, RGPD8,
RGS11, RGS12, RGS14, RGS2, RGS20, RGS3, RGS4, RGS5, RGS7, RGS8, RHAG, RHBDD1, RHBDD2, RHBDD3, RHBDL1, RHCE, RHEB, RHNO1, RHOB, RHOBTB2, RHOBTB3, RHOC, RHOG, RHOQ, RHOT2,
RHOU, RHPN1, RIC3, RIC8A, RIC8B, RIF1, RIGI, RIMBP2, RIMKLA, RIMKLB, RIMS1, RIMS3, RIMS4, RIN2, RING1, RIOK1, RIOK3, RIPK1, RIPOR1, RIPOR2, RIT1, RITA1, RLF, RLIG1, RLIM,
RMC1, RMDN3, RMND5A, RMP64, RNASE1, RNASE6, RNASEH1, RNASEH2C, RNASEK-C17orf49, RND2, RNF10, RNF103, RNF11, RNF111, RNF112, RNF114, RNF122, RNF123, RNF126, RNF13, RNF130, RNF138, RNF139, RNF14, RNF141,
RNF144A, RNF145, RNF146, RNF149, RNF150, RNF157, RNF167, RNF168, RNF169, RNF170, RNF180, RNF181, RNF182, RNF185, RNF19A, RNF19B, RNF20, RNF214, RNF215, RNF220, RNF24, RNF25, RNF26, RNF31, RNF38,
RNF40, RNF41, RNF44, RNF5, RNF6, RNF7, RNF8, RNFT2, RNGTT, RNH1, RNMT, RNPEP, RNPEPL1, RNPS1, RO60, ROBO1, ROBO2, ROCK2, ROGDI, ROMO1, RORB, RPA1, RPAP3, RPE, RPF1,
RPF2, RPGR, RPH3A, RPIA, RPL10, RPL10A, RPL10L, RPL11, RPL12, RPL13, RPL13A, RPL14, RPL15, RPL18, RPL18A, RPL19, RPL21, RPL22, RPL23A, RPL24, RPL26, RPL27, RPL28, RPL29, RPL30,
RPL31, RPL32, RPL34, RPL35, RPL36, RPL37, RPL37A, RPL38, RPL4, RPL41, RPL5, RPL6, RPL7, RPL8, RPLP0, RPLP2, RPN1, RPN2, RPP21, RPP25, RPP25L, RPP38-DT, RPRD1A, RPRD2, RPRM,
RPS11, RPS12, RPS13, RPS14, RPS15, RPS15A, RPS16, RPS19, RPS19BP1, RPS2, RPS20, RPS21, RPS23, RPS24, RPS25, RPS26, RPS27, RPS27A, RPS28, RPS29, RPS3, RPS3A, RPS4X, RPS5, RPS6KA2,
RPS6KA3, RPS6KA4, RPS6KA5, RPS6KB1, RPS6KB2, RPS6KC1, RPS6KL1, RPS7, RPS8, RPS9, RPSA, RPTOR, RPUSD3, RPUSD4, RRAGA, RRAGC, RRAGD, RRBP1, RRM1, RRM2, RRM2B, RRN3, RRP12, RRP36, RRP8,
RRP9, RRS1, RSBN1, RSF1, RSL1D1, RSL24D1, RSPH3, RSPO2, RSPRY1, RSRC1, RSRC2, RSRP1, RSU1, RTBDN, RTCA, RTCB, RTF1, RTF2, RTKN, RTL6, RTL8C, RTN1, RTN2, RTN3, RTN4,
RTN4RL1, RTN4RL2, RTRAF, RUFY1, RUFY3, RUNDC1, RUNDC3A, RUNX1T1, RUSC1, RUSC2, RUSF1, RUVBL1, RUVBL2, RWDD1, RWDD2A, RWDD2B, RXRA, RXRB, RYBP, RYK, RYR2, S100A1, S100A10, S100A11, S100A6,
S100A8, S100B, S1PR1, S1PR5, SAA1, SACM1L, SACS, SAE1, SAFB2, SALL1, SALL2, SALL4, SAMD1, SAMD10, SAMD14, SAMD4B, SAMD8, SAMHD1, SANBR, SAP130, SAP18, SAP30, SAP30BP, SAP30L, SAPCD2,
SAR1A, SAR1B, SARAF, SARM1, SARS1, SARS2, SART1, SART3, SASH1, SASH3, SAT1, SAT2, SATB1, SATB2, SATL1, SAV1, SBDS, SBF1, SBF2, SC5D, SCAF1, SCAF11, SCAF8, SCAI, SCAMP2,
SCAMP3, SCAMP5, SCAND1, SCAP, SCAPER, SCARA3, SCARB1, SCARB2, SCCPDH, SCD, SCD5, SCG2, SCG3, SCG5, SCGB1A1, SCMH1, SCN1A, SCN1B, SCN2A, SCN2B, SCN3B, SCN4A, SCN4B, SCN8A, SCNM1,
SCO1, SCO2, SCP2, SCPEP1, SCRN3, SCYL1, SCYL2, SDAD1, SDC2, SDC3, SDC4, SDCBP, SDCBP2, SDCCAG8, SDE2, SDF2, SDHA, SDHAF2, SDHAF4, SDHB, SDHC, SDHD, SDR39U1, SDS, SEC13,
SEC14L1, SEC14L2, SEC14L5, SEC22C, SEC23A, SEC23B, SEC23IP, SEC24A, SEC24B, SEC24C, SEC31A, SEC62, SEC63, SEH1L, SEL1L, SELENBP1, SELENOI, SELENOK, SELENOM, SELENON, SELENOO, SELENOS, SELPLG, SEMA3G, SEMA4B,
SEMA4F, SEMA5A, SEMA5B, SEMA6A, SEMA6B, SEMA6D, SEMA7A, SEPHS1, SEPHS2, SEPTIN1, SEPTIN10, SEPTIN11, SEPTIN2, SEPTIN3, SEPTIN4, SEPTIN5, SEPTIN7, SERAC1, SERBP1, SERF1A, SERF2, SERGEF, SERINC3, SERINC5, SERP1,
SERPINA3, SERPINB6, SERPINB9, SERPINE2, SERPINF1, SERPING1, SERPINI1, SERTAD4, SERTM1, SESN1, SESN3, SESTD1, SET, SETBP1, SETD1A, SETD1B, SETD3, SETD4, SETD6, SETDB1, SETMAR, SETX, SEZ6, SEZ6L, SF1,
SF3A1, SF3A2, SF3A3, SF3B1, SF3B2, SF3B3, SF3B4, SF3B5, SF3B6, SFPQ, SFRP2, SFSWAP, SFT2D1, SFT2D2, SFT2D3, SFXN1, SFXN5, SGCB, SGCE, SGF29, SGIP1, SGK1, SGK2, SGMS1, SGPL1,
SGPP2, SGSM1, SGSM2, SGSM3, SGTA, SGTB, SH2B1, SH2D2A, SH2D3C, SH3BGRL, SH3BGRL2, SH3BP2, SH3BP4, SH3BP5, SH3BP5L, SH3D19, SH3GL1, SH3GL2, SH3GL3, SH3GLB1, SH3GLB2, SH3KBP1, SH3PXD2A, SH3PXD2B, SH3RF1,
SH3TC1, SH3YL1, SHANK1, SHANK2, SHARPIN, SHC1, SHC3, SHC4, SHF, SHH, SHISA4, SHISA5, SHISAL1, SHOC2, SHPRH, SHROOM1, SHROOM2, SHTN1, SIAH1, SIAH2, SIDT1, SIDT2, SIGMAR1, SIK1, SIK2,
SIK3, SIKE1, SIMC1, SIN3A, SIN3B, SINHCAF, SIPA1, SIPA1L1, SIPA1L2, SIRAL1, SIRPA, SIRPB1, SIRPB2, SIRT1, SIRT2, SIRT3, SIRT5, SIVA1, SKI, SKIC2, SKIC3, SKIL, SKP1, SKP2, SLA,
SLAIN1, SLAIN2, SLC10A3, SLC11A2, SLC12A2, SLC12A4, SLC12A5, SLC12A6, SLC12A9, SLC13A3, SLC13A4, SLC13A5, SLC14A1, SLC15A2, SLC15A3, SLC15A4, SLC16A1, SLC16A14, SLC16A2, SLC16A4, SLC16A7, SLC17A5, SLC17A6, SLC17A7, SLC18B1,
SLC1A1, SLC1A2, SLC1A3, SLC1A4, SLC1A6, SLC20A1, SLC20A2, SLC22A14, SLC22A15, SLC22A17, SLC22A23, SLC23A1, SLC24A2, SLC24A4, SLC25A1, SLC25A12, SLC25A14, SLC25A15, SLC25A16, SLC25A18, SLC25A23, SLC25A25, SLC25A26, SLC25A27, SLC25A28,
SLC25A3, SLC25A33, SLC25A36, SLC25A38, SLC25A4, SLC25A41, SLC25A42, SLC25A44, SLC25A46, SLC25A47, SLC25A5, SLC25A51, SLC25A6, SLC26A10P, SLC26A11, SLC27A1, SLC27A4, SLC29A1, SLC29A2, SLC29A4, SLC2A1, SLC2A13, SLC2A3, SLC2A4RG, SLC2A5,
SLC2A6, SLC2A8, SLC30A1, SLC30A10, SLC30A3, SLC30A4, SLC30A5, SLC30A6, SLC30A9, SLC31A1, SLC31A2, SLC32A1, SLC33A1, SLC33A2, SLC35A2, SLC35A4, SLC35A5, SLC35B1, SLC35B2, SLC35B4, SLC35D4, SLC35E1, SLC35E2A, SLC35E3, SLC35F5,
SLC35H1, SLC36A1, SLC36A2, SLC37A3, SLC38A1, SLC38A12, SLC38A2, SLC38A5, SLC38A7, SLC39A1, SLC39A10, SLC39A12, SLC39A3, SLC39A4, SLC39A6, SLC39A7, SLC39A9, SLC3A1, SLC3A2, SLC41A1, SLC41A2, SLC41A3, SLC43A2, SLC43A3, SLC44A2,
SLC45A1, SLC45A3, SLC45A4, SLC46A1, SLC48A1, SLC49A3, SLC49A4, SLC4A10, SLC4A1AP, SLC4A2, SLC4A3, SLC4A4, SLC4A7, SLC4A8, SLC5A11, SLC5A12, SLC5A2, SLC5A6, SLC60A1, SLC67A1, SLC67A2, SLC68A1, SLC6A1, SLC6A11, SLC6A12,
SLC6A7, SLC6A8, SLC6A9, SLC71A1, SLC71A2, SLC71A3P, SLC75A1, SLC7A1, SLC7A10, SLC7A11, SLC7A14, SLC7A5, SLC7A6, SLC7A8, SLC8A1, SLC8A2, SLC8A3, SLC9A1, SLC9A6, SLC9A7, SLC9A8, SLC9B2, SLC9D1, SLCO1A2, SLCO1C1,
SLCO2B1, SLF1, SLF2, SLIRP, SLIT1, SLIT2, SLIT3, SLITRK1, SLITRK2, SLITRK4, SLK, SLMAP, SLTM, SLU7, SLX4, SMAD1, SMAD2, SMAD3, SMAD4, SMAD5, SMAD9, SMAP1, SMAP2, SMARCA1, SMARCA2,
SMARCA4, SMARCA5, SMARCAL1, SMARCB1, SMARCC1, SMARCC2, SMARCD1, SMARCD2, SMARCD3, SMARCE1, SMC1A, SMC3, SMC6, SMCO4, SMCR8, SMDT1, SMG5, SMG6, SMG7, SMG9, SMIM14, SMIM19, SMIM29, SMIM43, SMIM7,
SMIM8, SMN1, SMNDC1, SMOC1, SMOX, SMPD1, SMPD3, SMPD4, SMS, SMU1, SMUG1, SMYD2, SMYD3, SMYD4, SMYD5, SNAI3, SNAP25, SNAP29, SNAP47, SNAP91, SNAPC2, SNAPC3, SNAPC4, SNAPC5, SNAPIN,
SNCA, SNCB, SNCG, SND1, SNF8, SNHG32, SNIP1, SNN, SNPH, SNRK, SNRNP200, SNRNP25, SNRNP27, SNRNP40, SNRNP70, SNRPA, SNRPA1, SNRPB2, SNRPC, SNRPD1, SNRPD2, SNRPD3, SNRPE, SNTA1, SNTG1,
SNU13, SNURF, SNX1, SNX10, SNX11, SNX12, SNX13, SNX14, SNX15, SNX17, SNX18, SNX19, SNX21, SNX22, SNX25, SNX27, SNX29, SNX3, SNX32, SNX33, SNX4, SNX5, SNX6, SNX8, SNX9,
SOBP, SOCS2, SOCS3, SOCS4, SOCS5, SOCS7, SOD1, SOD2, SOD3, SON, SORBS1, SORBS2, SORD, SORL1, SORT1, SOS1, SOS2, SOWAHA, SOX1, SOX10, SOX11, SOX13, SOX18, SOX2, SOX21,
SOX3, SOX4, SOX5, SOX6, SOX8, SOX9, SP100, SP2, SP7, SPACA9, SPAG11B, SPAG7, SPAG9, SPANXC, SPARC, SPARCL1, SPART, SPAST, SPATA2, SPATA20, SPATA3, SPATA6, SPATA7, SPATC1L, SPATS2,
SPATS2L, SPCS2, SPDYE1, SPDYE3, SPECC1, SPECC1L, SPEF1, SPEG, SPEN, SPG11, SPG21, SPG7, SPHK2, SPHKAP, SPI1, SPIDR, SPIN1, SPINDOC, SPINT2, SPIRE1, SPIRE2, SPMIP2, SPMIP4, SPMIP6, SPNS1,
SPNS2, SPNS3, SPOCK1, SPOCK2, SPOCK3, SPOP, SPOUT1, SPP1, SPPL2A, SPPL3, SPRED1, SPRED2, SPRING1, SPRR1B, SPRR4, SPRY2, SPRY4, SPRYD3, SPRYD4, SPRYD7, SPSB3, SPTAN1, SPTB, SPTBN1, SPTBN2,
SPTBN4, SPTLC1, SPTLC2, SPTSSA, SPTSSB, SPTY2D1, SPZ1, SQLE, SQSTM1, SRA1, SRC, SRCAP, SRCIN1, SRD5A1, SREBF1, SREBF2, SREK1, SRF, SRGAP2, SRI, SRM, SRP14, SRP19, SRP54, SRP68,
SRP72, SRP9, SRPK1, SRPK2, SRPK3, SRPRA, SRR, SRRM1, SRRM2, SRRM4, SRSF1, SRSF10, SRSF11, SRSF2, SRSF3, SRSF4, SRSF5, SRSF6, SRSF7, SRSF9, SRXN1, SS18, SS18L1, SS18L2, SSB,
SSBP1, SSBP2, SSBP3, SSBP4, SSH1, SSH2, SSH3, SSNA1, SSPN, SSR1, SSR2, SSR3, SSR4, SSRP1, SST, SSTR1, SSTR2, SSTR4, SSX2IP, SSX4, ST13, ST18, ST3GAL2, ST3GAL3, ST3GAL4,
ST3GAL5, ST3GAL6, ST6GAL1, ST6GAL2, ST6GALNAC4, ST6GALNAC6, ST7, ST8SIA1, ST8SIA3, ST8SIA5, STAG1, STAG2, STAG3, STAM, STAM2, STAMBP, STAMBPL1, STARD10, STARD13, STARD3, STARD3NL, STARD4, STARD5, STARD7, STAT1,
STAT2, STAT3, STAT5B, STAT6, STAU1, STAU2, STEAP2, STEEP1, STIM1, STIM2, STK11, STK16, STK17A, STK17B, STK25, STK26, STK32C, STK33, STK35, STK38L, STK39, STK4, STK40, STMN1, STMN3,
STMN4, STN1, STOM, STOML1, STOML2, STON2, STOX1, STOX2, STPG1, STRADB, STRBP, STRIP1, STRIP2, STRN, STRN4, STS, STT3A, STT3B, STUB1, STX10, STX11, STX12, STX16, STX18, STX1A,
STX1B, STX2, STX3, STX4, STX5, STX6, STX7, STX8, STXBP1, STXBP3, STXBP5, STXBP5L, STXBP6, SUCLA2, SUCLG1, SUCO, SUDS3, SUGP1, SUGP2, SUGT1, SULT1A1, SULT1A3, SULT4A1, SUMO1, SUMO2,
SUMO3, SUN1, SUN2, SUOX, SUPT16H, SUPT20H, SUPT4H1, SUPT5H, SUPT6H, SUPV3L1, SURF1, SURF2, SURF4, SURF6, SUSD1, SUSD2, SUSD4, SUSD5, SV2A, SV2B, SV2C, SVOP, SYAP1, SYF2, SYMPK,
SYN1, SYN3, SYNC, SYNCRIP, SYNDIG1, SYNE1, SYNE2, SYNGAP1, SYNGR1, SYNGR2, SYNGR3, SYNJ1, SYNJ2, SYNJ2BP, SYNPO, SYNPO2, SYNPR, SYNRG, SYP, SYPL1, SYS1, SYT1, SYT11, SYT12, SYT13,
SYT15, SYT17, SYT3, SYT4, SYT5, SYT7, SYT8, SYTL2, SYVN1, SZRD1, TAB1, TAB2, TAB3, TAC3, TACC1, TADA1, TADA2A, TADA2B, TADA3, TAF1, TAF10, TAF12, TAF15, TAF1C, TAF1D,
TAF1L, TAF2, TAF3, TAF4, TAF5, TAF5L, TAF7, TAF8, TAF9B, TAFA1, TAFA2, TAGLN, TAGLN2, TAL1, TALDO1, TAMALIN, TAMM41, TANC1, TANGO2, TANGO6, TAOK1, TAOK2, TAOK3, TAP1, TAPBP,
TAPBPL, TAPT1, TARBP1, TARDBP, TARS1, TARS2, TARS3, TAS2R14, TASOR, TASOR2, TATDN1, TAX1BP1, TAX1BP3, TBC1D10B, TBC1D12, TBC1D13, TBC1D14, TBC1D17, TBC1D2, TBC1D22A, TBC1D22B, TBC1D24, TBC1D25, TBC1D3, TBC1D30,
TBC1D31, TBC1D4, TBC1D5, TBC1D7, TBC1D8, TBC1D9, TBC1D9B, TBCB, TBCC, TBCD, TBCE, TBCEL, TBCK, TBKBP1, TBL1X, TBL2, TBP, TBPL1, TBR1, TBXT, TCAF1, TCAIM, TCEA1, TCEA2, TCEAL1,
TCEAL2, TCEAL3, TCEAL4, TCEAL7, TCEAL8, TCEAL9, TCEANC2, TCERG1, TCERG1L, TCF12, TCF15, TCF20, TCF4, TCF7L2, TCFL5, TCHP, TCIM, TCN2, TCP1, TCP11L1, TCP11L2, TCTA, TCTN3, TDP2, TDRD7,
TDRKH, TEAD3, TECPR1, TECR, TEF, TEK, TENM2, TENT2, TENT4A, TENT4B, TERF1, TERF2, TERF2IP, TESC, TESK1, TESK2, TESMIN, TESPA1, TET1, TET2, TEX10, TEX13B, TEX15, TEX2, TEX261,
TF, TFAP2A, TFAP2B, TFAP4, TFCP2, TFDP1, TFDP2, TFE3, TFEB, TFG, TFIP11, TFPT, TFRC, TGDS, TGFB1, TGFB2, TGFB3, TGFBRAP1, TGIF2, TGM2, TGOLN2, THAP1, THAP5, THBS1, THBS4,
THEM6, THG1L, THNSL2, THOC5, THOC6, THOC7, THOP1, THRA, THRB, THRSP, THSD7A, THTPA, THUMPD1, THUMPD3, THYN1, TIA1, TIAL1, TIAM1, TIAM2, TIGAR, TIGD1, TIGD1L2, TIGD3, TIMCC, TIMM10,
TIMM10B, TIMM17B, TIMM21, TIMM22, TIMM44, TIMM8A, TIMM8B, TIMMDC1, TIMP1, TIMP2, TIMP3, TIMP4, TINF2, TJAP1, TJP1, TJP2, TK2, TKFC, TKT, TLCD1, TLCD3A, TLCD4, TLCD5, TLE1, TLE2,
TLE3, TLE4, TLE5, TLK1, TLK2, TLN1, TLN2, TLR4, TLR6, TLX2, TM2D2, TM2D3, TM4SF1, TM6SF1, TM6SF2, TM7SF2, TM7SF3, TM9SF1, TM9SF2, TMA7, TMBIM1, TMBIM6, TMC7, TMCO1, TMED4,
TMED8, TMED9, TMEFF2, TMEM106B, TMEM108, TMEM109, TMEM121, TMEM121B, TMEM123, TMEM126B, TMEM127, TMEM129, TMEM130, TMEM132A, TMEM132B, TMEM132D, TMEM138, TMEM141, TMEM144, TMEM145, TMEM147, TMEM14A, TMEM14B, TMEM14C, TMEM150A,
TMEM151A, TMEM160, TMEM161A, TMEM163, TMEM165, TMEM169, TMEM170A, TMEM175, TMEM176A, TMEM176B, TMEM178A, TMEM18, TMEM181, TMEM183A, TMEM184B, TMEM184C, TMEM192, TMEM203, TMEM209, TMEM219, TMEM222, TMEM223, TMEM230, TMEM237, TMEM242,
TMEM245, TMEM248, TMEM25, TMEM252, TMEM254, TMEM258, TMEM259, TMEM260, TMEM263, TMEM268, TMEM35A, TMEM37, TMEM38A, TMEM39B, TMEM41A, TMEM42, TMEM43, TMEM47, TMEM50B, TMEM54, TMEM59, TMEM59L, TMEM62, TMEM63B, TMEM63C,
TMEM64, TMEM65, TMEM68, TMEM69, TMEM70, TMEM74, TMEM87A, TMEM8B, TMEM9, TMEM97, TMEM98, TMEM9B, TMF1, TMOD1, TMOD2, TMOD3, TMSB10, TMSB4X, TMSB4XP4, TMT1A, TMTC1, TMTC3, TMTC4, TMUB1, TMUB2,
TMX1, TMX2, TNC, TNFAIP1, TNFRSF10B, TNFRSF12A, TNFRSF13B, TNFRSF21, TNFRSF25, TNFSF13, TNFSF4, TNFSF9, TNIK, TNIP1, TNK2, TNKS, TNKS2, TNPO1, TNPO2, TNPO3, TNR, TNRC6A, TNRC6B, TNRC6C, TNS1,
TNS2, TNS3, TOB1, TOB2, TOGARAM1, TOLLIP, TOM1, TOM1L2, TOMM22, TOMM34, TOMM40, TOMM40L, TOMM5, TOMM7, TOMM70, TONSL, TOP1, TOP2B, TOP3A, TOPBP1, TOPORS, TOR1A, TOR1AIP1, TOR1AIP2, TOR1B,
TOR3A, TOX, TOX4, TP53BP1, TP53BP2, TP53I11, TP53INP1, TP53INP2, TP53RK, TPBG, TPCN1, TPD52, TPD52L1, TPD52L2, TPGS1, TPGS2, TPI1, TPM2, TPM4, TPP1, TPP2, TPR, TPRA1, TPRG1L, TPRKB,
TPST1, TPT1, TPTE2, TRA2B, TRAF3, TRAF6, TRAF7, TRAFD1, TRAK2, TRAM1, TRANK1, TRAPPC1, TRAPPC10, TRAPPC11, TRAPPC12, TRAPPC2L, TRAPPC3, TRAPPC4, TRAPPC6B, TRAPPC9, TRERF1, TRIB1, TRIB2, TRIM11, TRIM14,
TRIM2, TRIM23, TRIM24, TRIM25, TRIM26, TRIM27, TRIM28, TRIM3, TRIM32, TRIM33, TRIM35, TRIM36, TRIM37, TRIM41, TRIM44, TRIM46, TRIM52, TRIM58, TRIM59, TRIM62, TRIM65, TRIM68, TRIM69, TRIM73, TRIM74,
TRIM8, TRIM9, TRIO, TRIOBP, TRIP10, TRIP11, TRIP12, TRIP6, TRIR, TRIT1, TRMT1, TRMT10C, TRMT112, TRMT1L, TRMT2A, TRMT5, TRMT6, TRNAU1AP, TRNT1, TRO, TRPC1, TRPM2, TRPM7, TRPS1, TRPT1,
TRPV6, TRRAP, TRUB1, TRUB2, TSC1, TSC2, TSC22D2, TSC22D3, TSEN2, TSFM, TSG101, TSHZ1, TSHZ2, TSHZ3, TSLIG2, TSLIG3A, TSLIG3B, TSLIG3C, TSN, TSNARE1, TSNAX, TSPAN13, TSPAN14, TSPAN17, TSPAN2,
TSPAN31, TSPAN32, TSPAN33, TSPAN5, TSPAN6, TSPAN7, TSPOAP1, TSPYL1, TSPYL4, TSR1, TSR2, TSR3, TSSC4, TST, TSTD2, TTBK1, TTBK2, TTC1, TTC13, TTC14, TTC17, TTC19, TTC23, TTC3, TTC33,
TTC4, TTC5, TTC7B, TTC8, TTC9, TTC9B, TTC9C, TTI2, TTL, TTLL1, TTLL10, TTLL11, TTLL5, TTLL7, TTN, TTPAL, TTR, TTYH1, TTYH2, TTYH3, TUB, TUBA4A, TUBA8, TUBB1, TUBB3,
TUBB6, TUBB8, TUBG1, TUBG2, TUBGCP2, TUBGCP3, TUBGCP4, TUBGCP5, TUBGCP6, TUFM, TULP3, TULP4, TUSC1, TUSC2, TUT1, TUT4, TUT7, TWF1, TWF2, TWSG1, TXLNA, TXLNG, TXN, TXN2, TXNDC11,
TXNDC15, TXNDC16, TXNDC17, TXNDC5, TXNIP, TXNL1, TXNL4B, TXNRD1, TYK2, TYMS, TYRO3, TYROBP, TYW1, TYW2, TYW3, U2AF1, U2AF1L4, U2SURP, UAP1, UBA1, UBA2, UBA3, UBA5, UBA52, UBAC1,
UBALD1, UBALD2, UBAP1, UBAP2, UBB, UBC, UBE2A, UBE2B, UBE2C, UBE2D3, UBE2D4, UBE2E2, UBE2E3, UBE2F, UBE2G1, UBE2H, UBE2I, UBE2J1, UBE2K, UBE2L3, UBE2L6, UBE2M, UBE2N, UBE2O, UBE2Q1,
UBE2Q2, UBE2R2, UBE2V1, UBE2V2, UBE2W, UBE2Z, UBE3A, UBE3B, UBE3C, UBE4A, UBE4B, UBFD1, UBIAD1, UBL4A, UBL5, UBL7, UBLCP1, UBN1, UBN2, UBP1, UBQLN2, UBQLN4, UBR1, UBR2, UBR3,
UBR4, UBR7, UBTF, UBXN10, UBXN11, UBXN2A, UBXN4, UBXN6, UBXN7, UCHL1, UCHL3, UCHL5, UCK1, UCKL1, UCN, UCP2, UEVLD, UFD1, UFL1, UFSP1, UGCG, UGDH, UGGT1, UGP2, UGT8,
ULBP1, ULBP2, ULK1, ULK2, ULK3, ULK4, UNC119, UNC13A, UNC13B, UNC13C, UNC50, UNC5A, UNC5B, UNC5C, UNC5D, UNC79, UNC80, UNC93B1, UNG, UNK, UPF1, UPF2, UPF3A, UQCC1, UQCC2,
UQCRC1, UQCRC2, UQCRFS1, UQCRH, URB1, URGCP, URI1, URM1, UROD, USB1, USF2, USF3, USP1, USP10, USP11, USP14, USP19, USP2, USP20, USP21, USP22, USP24, USP25, USP30, USP31,
USP32, USP33, USP34, USP35, USP36, USP38, USP39, USP42, USP46, USP47, USP49, USP5, USP53, USP54, USP6, USP8, USP9X, USP9Y, USPL1, UTP14A, UTP14C, UTP23, UTP25, UTP3, UTP4,
UTRN, UTY, UVRAG, UXS1, UXT, VAC14, VAMP1, VAMP2, VAMP3, VAMP4, VAMP5, VAMP7, VAPA, VAPB, VARS2, VASH1, VAT1, VAT1L, VBP1, VCAN, VCF1, VCL, VCP, VCPIP1, VDAC1,
VDAC2, VDAC3, VEGFA, VEGFB, VENTX, VEZF1, VEZT, VGF, VHL, VIL1, VIM, VIPAS39, VIPR1, VIRMA, VKORC1, VKORC1L1, VLDLR, VMA12, VMO1, VMP1, VN1R1, VOPP1, VPS13A, VPS13C, VPS13D,
VPS18, VPS25, VPS26A, VPS26B, VPS28, VPS29, VPS33A, VPS35, VPS35L, VPS36, VPS37A, VPS37B, VPS37C, VPS39, VPS41, VPS45, VPS4A, VPS4B, VPS51, VPS52, VPS53, VPS72, VPS8, VPS9D1, VRK1,
VRK3, VSIR, VSNL1, VSTM2A, VSTM2L, VSTM4, VTA1, VTI1B, VWA1, VWA3B, VWA5A, VWA7, VWA8, VWF, VXN, WAC, WAPL, WARS1, WAS, WASF1, WASF2, WASF3, WASH6P, WASHC2A, WASL,
WBP1, WBP11, WBP1L, WBP2, WBP4, WDFY1, WDFY3, WDR1, WDR11, WDR12, WDR13, WDR17, WDR18, WDR24, WDR26, WDR31, WDR36, WDR41, WDR43, WDR44, WDR45, WDR45B, WDR46, WDR48, WDR54,
WDR55, WDR59, WDR6, WDR7, WDR74, WDR75, WDR81, WDR82, WDR83, WDR86, WDR87, WDR91, WDR97, WDTC1, WFDC1, WFS1, WHAMM, WHRN, WIF1, WIPF1, WIPI1, WIPI2, WIZ, WLS, WNK2,
WNT5B, WNT6, WRNIP1, WSB1, WSB2, WSCD1, WSCD2, WTAP, WWC1, WWC2, WWC3, WWP1, WWP2, XAF1, XAGE3, XBP1, XIAP, XKR6, XPA, XPC, XPNPEP1, XPNPEP3, XPO1, XPO5, XPO6,
XPO7, XPR1, XRCC1, XRCC5, XRCC6, XRN1, XRN2, XRRA1, XTBD1, XYLT1, XYLT2, YAE1, YAF2, YARS1, YARS2, YBEY, YBX1, YBX3, YEATS2, YIF1A, YIF1B, YIPF2, YIPF3, YIPF4, YIPF5,
YIPF6, YJU2, YKT6, YME1L1, YOD1, YPEL1, YRDC, YS003, YTHDC2, YTHDF1, YWHAB, YWHAE, YWHAG, YWHAH, YWHAQ, YWHAZ, YY1, YY1AP1, ZBED1, ZBED4, ZBED5, ZBP1, ZBTB1, ZBTB10, ZBTB11,
ZBTB14, ZBTB16, ZBTB18, ZBTB21, ZBTB22, ZBTB24, ZBTB3, ZBTB33, ZBTB34, ZBTB35, ZBTB37, ZBTB4, ZBTB44, ZBTB45, ZBTB47, ZBTB6, ZC2HC1A, ZC3H11A, ZC3H13, ZC3H14, ZC3H15, ZC3H18, ZC3H4, ZC3H7A, ZC4H2,
ZCCHC12, ZCCHC14, ZCCHC17, ZCCHC24, ZCCHC3, ZCRB1, ZDBF2, ZDHHC11, ZDHHC12, ZDHHC14, ZDHHC16, ZDHHC17, ZDHHC18, ZDHHC2, ZDHHC20, ZDHHC21, ZDHHC22, ZDHHC23, ZDHHC3, ZDHHC4, ZDHHC5, ZDHHC6, ZDHHC7, ZDHHC8, ZEB1,
ZEB2, ZER1, ZFAND1, ZFAND2A, ZFAND2B, ZFAND3, ZFAND5, ZFAND6, ZFC3H1, ZFHX2, ZFHX3, ZFHX4, ZFP3, ZFP36, ZFP36L1, ZFP36L2, ZFP41, ZFP62, ZFP64, ZFP82, ZFP91, ZFPL1, ZFPM1, ZFR, ZFTRAF1,
ZFX, ZFY, ZFYVE1, ZFYVE16, ZFYVE19, ZFYVE21, ZFYVE26, ZFYVE27, ZFYVE9, ZGRF1, ZHX2, ZHX3, ZIC1, ZIC3, ZIC4, ZIK1, ZKSCAN1, ZKSCAN5, ZKSCAN7, ZMAT2, ZMAT3, ZMIZ1, ZMPSTE24, ZMYM2, ZMYM3,
ZMYM4, ZMYM5, ZMYM6, ZMYND19, ZMYND8, ZNF106, ZNF12, ZNF124, ZNF134, ZNF141, ZNF142, ZNF143, ZNF146, ZNF148, ZNF169, ZNF17, ZNF174, ZNF184, ZNF189, ZNF195, ZNF207, ZNF211, ZNF213, ZNF219, ZNF222,
ZNF224, ZNF230, ZNF232, ZNF236, ZNF24, ZNF248, ZNF25, ZNF254, ZNF256, ZNF26, ZNF263, ZNF264, ZNF275, ZNF280A, ZNF280D, ZNF281, ZNF282, ZNF284, ZNF287, ZNF292, ZNF3, ZNF302, ZNF318, ZNF32, ZNF322,
ZNF324, ZNF329, ZNF331, ZNF335, ZNF341, ZNF346, ZNF354A, ZNF354B, ZNF354C, ZNF358, ZNF362, ZNF365, ZNF384, ZNF385A, ZNF385B, ZNF385D, ZNF394, ZNF397, ZNF398, ZNF410, ZNF416, ZNF417, ZNF428, ZNF429, ZNF436,
ZNF439, ZNF441, ZNF444, ZNF445, ZNF451, ZNF454, ZNF460, ZNF462, ZNF479, ZNF48, ZNF488, ZNF496, ZNF502, ZNF503, ZNF507, ZNF511, ZNF512, ZNF513, ZNF514, ZNF518B, ZNF524, ZNF529, ZNF532, ZNF541, ZNF543,
ZNF555, ZNF557, ZNF562, ZNF563, ZNF565, ZNF566, ZNF574, ZNF575, ZNF576, ZNF577, ZNF579, ZNF580, ZNF582, ZNF583, ZNF584, ZNF585A, ZNF585B, ZNF586, ZNF587, ZNF589, ZNF595, ZNF597, ZNF608, ZNF609, ZNF618,
ZNF621, ZNF622, ZNF626, ZNF629, ZNF638, ZNF644, ZNF649, ZNF652, ZNF653, ZNF654, ZNF664, ZNF672, ZNF678, ZNF680, ZNF687, ZNF689, ZNF692, ZNF7, ZNF700, ZNF703, ZNF706, ZNF711, ZNF713, ZNF726, ZNF746,
ZNF75A, ZNF75D, ZNF76, ZNF764, ZNF768, ZNF770, ZNF771, ZNF773, ZNF777, ZNF780A, ZNF780B, ZNF79, ZNF791, ZNF8, ZNF800, ZNF827, ZNF830, ZNF839, ZNF841, ZNF862, ZNF875, ZNF90, ZNF92, ZNG1A, ZNG1B,
ZNHIT1, ZNHIT3, ZNHIT6, ZNRD2, ZNRF1, ZNRF2, ZNRF3, ZPR1, ZRANB1, ZRANB2, ZRSR2, ZSCAN1, ZSCAN18, ZSWIM1, ZSWIM5, ZSWIM6, ZSWIM8, ZW10, ZXDA, ZXDC, ZYG11B, ZYX, ZZEF1, ZZZ3
